Human adenovirus 5
Homo sapiens, Enrichr library VirusMINT

Set type: human proteins that interact, or are predicted to interact, with a virus or viral protein
Resource: http://mint.bio.uniroma2.it/download.html

Genes (39):
- PSMC3 (proteasome 26S subunit, ATPase 3)
- NPM1 (nucleophosmin 1)
- RARB (retinoic acid receptor beta)
- POU5F1P4 (POU class 5 homeobox 1 pseudogene 4)
- DYRK1B (dual specificity tyrosine phosphorylation regulated kinase 1B)
- POU5F1P3 (POU class 5 homeobox 1 pseudogene 3)
- F7 (coagulation factor VII)
- CTBP1 (C-terminal binding protein 1)
- POU2F1 (POU class 2 homeobox 1)
- RBL1 (RB transcriptional corepressor like 1)
- TBP (TATA-box binding protein)
- GZMB (granzyme B)
- GZMH (granzyme H)
- SRCAP (Snf2 related CREBBP activator protein)
- MED28 (mediator complex subunit 28)
- PSMC5 (proteasome 26S subunit, ATPase 5)
- TAF1 (TATA-box binding protein associated factor 1)
- RACK1 (receptor for activated C kinase 1)
- CCNA1 (cyclin A1)
- PSMC6 (proteasome 26S subunit, ATPase 6)
- KAT2B (lysine acetyltransferase 2B)
- STAT1 (signal transducer and activator of transcription 1)
- RAN (RAN, member RAS oncogene family)
- CAD (carbamoyl-phosphate synthetase 2, aspartate transcarbamylase, and dihydroorotase)
- PSMD2 (proteasome 26S subunit ubiquitin receptor, non-ATPase 2)
- POU5F1 (POU class 5 homeobox 1)
- PML (PML nuclear body scaffold)
- ZMYND11 (zinc finger MYND-type containing 11)
- TAF4 (TATA-box binding protein associated factor 4)
- EP300 (EP300 lysine acetyltransferase)
- DAXX (death domain associated protein)
- RB1 (RB transcriptional corepressor 1)
- BCLAF1 (BCL2 associated transcription factor 1)
- SET (SET nuclear proto-oncogene)
- TRRAP (transformation/transcription domain associated protein)
- RBL2 (RB transcriptional corepressor like 2)
- KAT2A (lysine acetyltransferase 2A)
- F10 (coagulation factor X)
- CREBBP (CREB binding lysine acetyltransferase)
